GO term: RNA polymerase II CTD heptapeptide repeat S5 kinase activity
Species: Candida albicans SC5314
Database: Gene Ontology annotations
Description: Catalysis of the reaction: ATP + RNA polymerase II large subunit CTD heptapeptide repeat (consensus YSPTSPS) = ADP + H+ + RNA polymerase II large subunit phosphoserine (position 5).
Identifier: GO:0140836
Synonyms: RNA polymerase II C-terminal domain S5 kinase activity
Parent terms: is a RNA polymerase II CTD heptapeptide repeat kinase activity
Aspect: molecular function
Evidence codes: IEA electronic annotation

Genes annotated directly (1):
- KIN28: enables, IEA
